# Hyperreflexia (part 1 of 3)

Organism: Homo sapiens
Source: Human Phenotype Ontology gene annotations

Hyperreflexia is the presence of hyperactive stretch reflexes of the muscles.

Genes with this phenotype in their diseases (635):
- AAAS: Triple A syndrome (ORPHA:869, occasional); triple-A syndrome (OMIM:231550)
- AARS2: leukoencephalopathy, progressive, with ovarian failure (OMIM:615889, 5/6)
- ABAT: Gamma-aminobutyric acid transaminase deficiency (ORPHA:2066, frequent); GABA aminotransaminase deficiency (OMIM:613163, 2/2)
- ABCB1 (ATP binding cassette subfamily B member 1): ENCEPHALOPATHY, ACUTE TRANSIENT (OMIM:620950, 2/2)
- ABCB7: X-linked sideroblastic anemia and spinocerebellar ataxia (ORPHA:2802, frequent); X-linked sideroblastic anemia with ataxia (OMIM:301310, 3/3)
- ABCC8: hypoglycemia, leucine-induced (OMIM:240800)
- ABCD1: Adrenomyeloneuropathy (ORPHA:139399, frequent)
- ABHD12: PHARC syndrome (OMIM:612674)
- ABHD16A: spastic paraplegia 86, autosomal recessive (OMIM:619735, 4/4)
- ACOX1: Peroxisomal acyl-CoA oxidase deficiency (ORPHA:2971, very frequent)
- ACSL4: intellectual developmental disorder, X-linked 63 (OMIM:300387, 4/8)
- ACTA1 (actin alpha 1, skeletal muscle): congenital myopathy 2a, typical, autosomal dominant (OMIM:161800, occasional)
- ADAR: Familial infantile bilateral striatal necrosis (ORPHA:225154, frequent)
- ADCY5: dyskinesia with orofacial involvement, autosomal dominant (OMIM:606703, 1/2); Familial dyskinesia and facial myokymia (ORPHA:324588, occasional)
- ADGRG1: bilateral frontoparietal polymicrogyria (OMIM:606854); Bilateral perisylvian polymicrogyria (ORPHA:98889, frequent)
- AFG3L2 (AFG3 like matrix AAA peptidase subunit 2): optic atrophy 12 (OMIM:618977, 1/1)
- AGTPBP1: Pontocerebellar hypoplasia type 1 (ORPHA:2254, occasional)
- AIFM1: Leukoencephalopathy-spondyloepimetaphyseal dysplasia syndrome (ORPHA:83629, frequent)
- AIMP2: leukodystrophy, hypomyelinating, 17 (OMIM:618006, 4/4)
- ALDH18A1: autosomal recessive complex spastic paraplegia type 9B (OMIM:616586, 5/6); hereditary spastic paraplegia 9A (OMIM:601162); ALDH18A1-related de Barsy syndrome (OMIM:219150, 4/4)
- ALDH3A2: Sjögren-Larsson syndrome (ORPHA:816, occasional)
- ALG11: ALG11-CDG (ORPHA:280071, frequent)
- ALG2: congenital disorder of glycosylation, type Ii (OMIM:607906)
- ALG3: ALG3-congenital disorder of glycosylation (OMIM:601110)
- ALG9: ALG9-CDG (ORPHA:79328, occasional); ALG9-congenital disorder of glycosylation (OMIM:608776, 1/4)
- ALS2: Juvenile primary lateral sclerosis (ORPHA:247604, very frequent); amyotrophic lateral sclerosis type 2, juvenile (OMIM:205100, 1/3); Infantile-onset ascending hereditary spastic paralysis (ORPHA:293168, very frequent); 2 more
- AMACR: alpha-methylacyl-CoA racemase deficiency (OMIM:614307, 1/1)
- AMPD2: pontocerebellar hypoplasia type 9 (OMIM:615809, 8/8); Autosomal recessive spastic paraplegia type 63 (ORPHA:401805, frequent); hereditary spastic paraplegia 63 (OMIM:615686, 2/2)
- ANG: Amyotrophic lateral sclerosis (ORPHA:803, frequent)
- ANKLE2: Autosomal recessive primary microcephaly (ORPHA:2512, frequent)
- ANO10: Adult-onset autosomal recessive cerebellar ataxia (ORPHA:284289, frequent)
- ANXA11: Amyotrophic lateral sclerosis (ORPHA:803, frequent)
- AP1S2: syndromic X-linked intellectual disability 5 (OMIM:304340)
- AP4B1: hereditary spastic paraplegia 47 (OMIM:614066, 3/3); Severe intellectual disability and progressive spastic paraplegia (ORPHA:280763, frequent)
- AP4E1: hereditary spastic paraplegia 51 (OMIM:613744, 7/7); Severe intellectual disability and progressive spastic paraplegia (ORPHA:280763, frequent)
- AP4M1: hereditary spastic paraplegia 50 (OMIM:612936, 4/4); Severe intellectual disability and progressive spastic paraplegia (ORPHA:280763, frequent)
- AP4S1: hereditary spastic paraplegia 52 (OMIM:614067, 1/1); Severe intellectual disability and progressive spastic paraplegia (ORPHA:280763, frequent)
- AP5Z1: Autosomal recessive spastic paraplegia type 48 (ORPHA:306511, frequent)
- ARSA: metachromatic leukodystrophy, juvenile form (OMIM:250100)
- ARX: Early infantile developmental and epileptic encephalopathy (ORPHA:1934, frequent); developmental and epileptic encephalopathy, 1 (OMIM:308350); X-linked lissencephaly with abnormal genitalia (OMIM:300215)
- ASNS: congenital microcephaly - severe encephalopathy - progressive cerebral atrophy syndrome (OMIM:615574, 11/12)
- ASPA: Mild Canavan disease (ORPHA:314918, occasional); Severe Canavan disease (ORPHA:314911, frequent)
- ASPM: Autosomal recessive primary microcephaly (ORPHA:2512, frequent)
- ATAD1: Hereditary hyperekplexia (ORPHA:3197, very frequent); hyperekplexia 4 (OMIM:618011, 1/2)
- ATL1: hereditary spastic paraplegia 3A (OMIM:182600); neuropathy, hereditary sensory, type 1D (OMIM:613708)
- ATP13A2: autosomal recessive spastic paraplegia type 78 (OMIM:617225, 5/5); Autosomal recessive spastic paraplegia type 78 (ORPHA:513436, very frequent); Kufor-Rakeb syndrome (OMIM:606693)
- ATP1A2: Alternating hemiplegia of childhood (ORPHA:2131, occasional)
- ATP1A3: Alternating hemiplegia of childhood (ORPHA:2131, occasional)
- ATP5MC3: dystonia, early-onset, and/or spastic paraplegia (OMIM:619681)
- ATP5MK: mitochondrial complex 5 (ATP synthase) deficiency, nuclear type 6 (OMIM:618683, 1/4)
- ATP6AP2: X-linked parkinsonism-spasticity syndrome (OMIM:300911, 3/5)
- ATP6V1A: developmental and epileptic encephalopathy 93 (OMIM:618012)
- ATP8A2: Dysequilibrium syndrome (ORPHA:1766, very frequent)
- ATRX: intellectual disability-hypotonic facies syndrome, X-linked, 1 (OMIM:309580)
- ATXN1: spinocerebellar ataxia type 1 (OMIM:164400)
- ATXN10: spinocerebellar ataxia type 10 (OMIM:603516); Spinocerebellar ataxia type 10 (ORPHA:98761, occasional)
- ATXN2 (ataxin 2): Amyotrophic lateral sclerosis (ORPHA:803, frequent)
- ATXN3: Machado-Joseph disease type 1 (ORPHA:276238, frequent); Machado-Joseph disease type 3 (ORPHA:276244, frequent); Machado-Joseph disease type 2 (ORPHA:276241, frequent)
- ATXN7: Spinocerebellar ataxia type 7 (ORPHA:94147, obligate); spinocerebellar ataxia 7 (OMIM:164500, 7/7)
- ATXN7L3: Harel-Tora neurodevelopmental syndrome (OMIM:621377, 1/1)
- ATXN8: Spinocerebellar ataxia type 8 (ORPHA:98760, frequent)
- ATXN8OS: Spinocerebellar ataxia type 8 (ORPHA:98760, frequent)
- AUH: 3-methylglutaconic aciduria type 1 (OMIM:250950)
- AUTS2: Autism spectrum disorder due to AUTS2 deficiency (ORPHA:352490, occasional)
- B4GALNT1: hereditary spastic paraplegia 26 (OMIM:609195); Autosomal recessive spastic paraplegia type 26 (ORPHA:101006, frequent)
- BAZ1B: Williams syndrome (ORPHA:904, very frequent)
- BCAS3: Hengel-Maroofian-Schols syndrome (OMIM:619641, 15/15)
- BCKDK: branched-chain keto acid dehydrogenase kinase deficiency (OMIM:614923, 7/19)
- BCS1L (BCS1 ubiquinol-cytochrome c reductase complex chaperone): mitochondrial complex III deficiency nuclear type 1 (OMIM:124000)
- BEAN1: Spinocerebellar ataxia type 31 (ORPHA:217012, occasional)
- BICD2: autosomal dominant childhood-onset proximal spinal muscular atrophy with contractures (OMIM:615290, 3/17); BICD2-related autosomal dominant childhood-onset proximal spinal muscular atrophy (ORPHA:363454, occasional)
- BRAT1: neurodevelopmental disorder with cerebellar atrophy and with or without seizures (OMIM:618056, 1/1); neonatal-onset encephalopathy with rigidity and seizures (OMIM:614498)
- BRCA1: Fanconi anemia (ORPHA:84, occasional)
- BRCA2 (BRCA2 DNA repair associated): Fanconi anemia (ORPHA:84, occasional)
- BRIP1: Fanconi anemia (ORPHA:84, occasional)
- BSCL2: hereditary spastic paraplegia 17 (OMIM:270685, 1/1); severe neurodegenerative syndrome with lipodystrophy (OMIM:615924); Autosomal dominant spastic paraplegia type 17 (ORPHA:100998, frequent); 2 more
- BUD23: Williams syndrome (ORPHA:904, very frequent)
- C19orf12: neurodegeneration with brain iron accumulation 4 (OMIM:614298); hereditary spastic paraplegia 43 (OMIM:615043)
- C4A: Behçet disease (ORPHA:117, occasional)
- CA8: Dysequilibrium syndrome (ORPHA:1766, very frequent)
- CACNA1A: developmental and epileptic encephalopathy, 42 (OMIM:617106); Alternating hemiplegia of childhood (ORPHA:2131, occasional); Spinocerebellar ataxia type 6 (ORPHA:98758, frequent)
- CACNA1E: Early infantile developmental and epileptic encephalopathy (ORPHA:1934, frequent); developmental and epileptic encephalopathy, 69 (OMIM:618285)
- CACNA1G: spinocerebellar ataxia 42, early-onset, severe, with neurodevelopmental deficits (OMIM:618087); spinocerebellar ataxia type 42 (OMIM:616795, occasional)
- CAMSAP1 (calmodulin regulated spectrin associated protein 1): cortical dysplasia, complex, with other brain malformations 12 (OMIM:620316, 6/6)
- CASK: Early infantile developmental and epileptic encephalopathy (ORPHA:1934, frequent); syndromic X-linked intellectual disability Najm type (OMIM:300749)
- CASP2: intellectual developmental disorder, autosomal recessive 80, with variant lissencephaly (OMIM:620653, 1/1)
- CAV1: partial lipodystrophy, congenital cataracts, and neurodegeneration syndrome (OMIM:606721)
- CC2D2A: Joubert syndrome with hepatic defect (ORPHA:1454, frequent)
- CCDC47: trichohepatoneurodevelopmental syndrome (OMIM:618268, 2/4)
- CCDC88A: PEHO-like syndrome (OMIM:617507, 3/3)
- CCDC88C: spinocerebellar ataxia type 40 (OMIM:616053, 1/2); Spinocerebellar ataxia type 40 (ORPHA:423275, frequent)
- CCNF: Amyotrophic lateral sclerosis (ORPHA:803, frequent)
- CCR1: Behçet disease (ORPHA:117, occasional)
- CCT5: Mutilating hereditary sensory neuropathy with spastic paraplegia (ORPHA:139578, very frequent); hereditary sensory and autonomic neuropathy with spastic paraplegia (OMIM:256840, 4/4)
- CD40LG: hyper-IgM syndrome type 1 (OMIM:308230, 1/5)
- CDK5RAP2: Autosomal recessive primary microcephaly (ORPHA:2512, frequent)
- CDK6: Autosomal recessive primary microcephaly (ORPHA:2512, frequent)
- CDKL5: Early infantile developmental and epileptic encephalopathy (ORPHA:1934, frequent)
- CENPE (centromere protein E): Autosomal recessive primary microcephaly (ORPHA:2512, frequent)
- CEP135: Autosomal recessive primary microcephaly (ORPHA:2512, frequent)
- CEP152: Autosomal recessive primary microcephaly (ORPHA:2512, frequent)
- CFAP410: Amyotrophic lateral sclerosis (ORPHA:803, frequent)
- CHCHD10: Amyotrophic lateral sclerosis (ORPHA:803, frequent)
- CHCHD2: Parkinson disease 22, autosomal dominant (OMIM:616710, 4/12)
- CHKA: neurodevelopmental disorder with microcephaly, movement abnormalities, and seizures (OMIM:620023, 5/5)
- CHMP1A: pontocerebellar hypoplasia type 8 (OMIM:614961, 2/6)
- CHMP2B: frontotemporal dementia and/or amyotrophic lateral sclerosis 7 (OMIM:600795); Behavioral variant of frontotemporal dementia (ORPHA:275864, occasional); Amyotrophic lateral sclerosis (ORPHA:803, frequent)
- CHP1: spastic ataxia 9, autosomal recessive (OMIM:618438, 2/2)
- CIT: microcephaly 17, primary, autosomal recessive (OMIM:617090, 5/7); Autosomal recessive primary microcephaly (ORPHA:2512, frequent)
- CLIP2: Williams syndrome (ORPHA:904, very frequent)
- CLP1: Pontocerebellar hypoplasia type 10 (ORPHA:411493, very frequent); pontocerebellar hypoplasia type 10 (OMIM:615803, 2/2)
- CLPB: 3-methylglutaconic aciduria, type VIIB (OMIM:616271, 1/5); 3-methylglutaconic aciduria-neonatal cataract-neurologic involvement-congenital neutropenia syndrome (ORPHA:445038, frequent)
- CLTRN: Hartnup disease (ORPHA:2116, very frequent)
- CNTNAP1: congenital hypomyelinating neuropathy 3 (OMIM:618186)
- COG4 (component of oligomeric golgi complex 4): COG4-CDG (ORPHA:263501, frequent); COG4-congenital disorder of glycosylation (OMIM:613489, 1/1)
- COPB2: Autosomal recessive primary microcephaly (ORPHA:2512, frequent)
- COQ2: multiple system atrophy (OMIM:146500)
- COQ7: autosomal recessive distal hereditary motor neuronopathy 9 (OMIM:620402, 1/3)
- COQ8A: Autosomal recessive ataxia due to ubiquinone deficiency (ORPHA:139485, occasional); autosomal recessive ataxia due to ubiquinone deficiency (OMIM:612016)
- COQ9: encephalopathy-hypertrophic cardiomyopathy-renal tubular disease syndrome (OMIM:614654)
- CPAP: Autosomal recessive primary microcephaly (ORPHA:2512, frequent)
- CPT1C: hereditary spastic paraplegia 73 (OMIM:616282, 6/6); Autosomal dominant spastic paraplegia type 73 (ORPHA:444099, very frequent)
- CRAT: neurodegeneration with brain iron accumulation 8 (OMIM:617917, 1/1)
- CREBBP: Rubinstein-Taybi syndrome due to CREBBP mutations (OMIM:180849)
- CRNKL1: progressive microcephaly with simplified gyral pattern and cerebellar hypoplasia (OMIM:621436, 1/1)
- CSF1R: leukoencephalopathy, diffuse hereditary, with spheroids 1 (OMIM:221820); brain abnormalities, neurodegeneration, and dysosteosclerosis (OMIM:618476, 1/4)
- CTNNA2: cortical dysplasia, complex, with other brain malformations 9 (OMIM:618174, 6/7)
- CTSF: neuronal ceroid lipofuscinosis 13 (OMIM:615362, 1/4)
- CWF19L1: autosomal recessive spinocerebellar ataxia 17 (OMIM:616127, 2/2)
- CYFIP2: developmental and epileptic encephalopathy, 65 (OMIM:618008, 2/4)
- CYP27A1: Cerebrotendinous xanthomatosis (ORPHA:909, frequent)
- CYP7B1: hereditary spastic paraplegia 5A (OMIM:270800, 16/16)
- DAO: Amyotrophic lateral sclerosis (ORPHA:803, frequent)
- DARS2: leukoencephalopathy with brain stem and spinal cord involvement-high lactate syndrome (OMIM:611105)
- DBR1: xerosis and growth failure with immune and pulmonary dysfunction syndrome (OMIM:620510, 2/3)
- DCC: gaze palsy, familial horizontal, with progressive scoliosis, 2 (OMIM:617542, 1/4)
- DCTN1: Amyotrophic lateral sclerosis (ORPHA:803, frequent); amyotrophic lateral sclerosis type 1 (OMIM:105400)
- DDC: aromatic L-amino acid decarboxylase deficiency (OMIM:608643, 8/11)
- DDHD1: Autosomal recessive spastic paraplegia type 28 (ORPHA:101008, very frequent); hereditary spastic paraplegia 28 (OMIM:609340, 3/3)
- DDHD2: hereditary spastic paraplegia 54 (OMIM:615033, 12/12)
- DENND5A: developmental and epileptic encephalopathy, 49 (OMIM:617281)
- DGUOK: mitochondrial DNA depletion syndrome 3 (hepatocerebral type) (OMIM:251880)
- DHX9: intellectual developmental disorder, autosomal dominant 75 (OMIM:620988, 3/14)
- DLAT: pyruvate dehydrogenase E2 deficiency (OMIM:245348)
- DMXL2: Early infantile developmental and epileptic encephalopathy (ORPHA:1934, frequent)
- DNAJC30: Williams syndrome (ORPHA:904, very frequent)
- DNAJC6: Young-onset Parkinson disease (ORPHA:2828, occasional)
- DNM1: developmental and epileptic encephalopathy, 31B (OMIM:620352, 1/1)
- DNM1L: encephalopathy, lethal, due to defective mitochondrial peroxisomal fission 1 (OMIM:614388, 1/1)
- DNMT1: Autosomal dominant cerebellar ataxia-deafness-narcolepsy syndrome (ORPHA:314404, occasional); autosomal dominant cerebellar ataxia, deafness and narcolepsy (OMIM:604121)
- DPAGT1: DPAGT1-congenital disorder of glycosylation (OMIM:608093)
- DPYD: Dihydropyrimidine dehydrogenase deficiency (ORPHA:1675, occasional)
- DSTYK: Autosomal recessive spastic paraplegia type 23 (ORPHA:101003, frequent); hereditary spastic paraplegia 23 (OMIM:270750, 4/4)
- DTYMK: neurodegeneration, childhood-onset, with progressive microcephaly (OMIM:619847, 1/2)
- DYM: Dyggve-Melchior-Clausen disease (ORPHA:239, occasional)
- DYNC1I2: neurodevelopmental disorder with microcephaly and structural brain anomalies (OMIM:618492)
- EEFSEC: neurodevelopmental disorder with progressive spasticity and brain abnormalities (OMIM:621102, 1/1)
- EIF2S3: MEHMO syndrome (ORPHA:85282, frequent); MEHMO syndrome (OMIM:300148, 2/6)
- EIF4H: Williams syndrome (ORPHA:904, very frequent)
- ELFN1: Dursun-Ozgul neurodevelopmental syndrome (OMIM:621344, 1/8)
- ELN: Williams syndrome (ORPHA:904, very frequent); Williams-Beuren syndrome (OMIM:194050, frequent)
- ELOVL4: spinocerebellar ataxia type 34 (OMIM:133190)
- ELP2: intellectual developmental disorder, autosomal recessive 58 (OMIM:617270, 2/2)
- EMILIN1: neuronopathy, distal hereditary motor, autosomal dominant 10 (OMIM:620080, 2/4)
- EP300: Rubinstein-Taybi syndrome due to CREBBP mutations (OMIM:180849)
- ERAP1: Behçet disease (ORPHA:117, occasional)
- ERBB4: Amyotrophic lateral sclerosis (ORPHA:803, frequent)
- ERCC1: cerebrooculofacioskeletal syndrome 4 (OMIM:610758, 1/1)
- ERCC3: xeroderma pigmentosum group B (OMIM:610651)
- ERCC4: Cockayne syndrome type 1 (ORPHA:90321, frequent); Fanconi anemia (ORPHA:84, occasional)
- ERCC6: Cockayne syndrome type 3 (ORPHA:90324, frequent); Cockayne syndrome type 1 (ORPHA:90321, frequent); cerebrooculofacioskeletal syndrome 1 (OMIM:214150, 1/3)
- ERCC8: Cockayne syndrome type 3 (ORPHA:90324, frequent); Cockayne syndrome type 1 (ORPHA:90321, frequent)
- ERLIN1: Autosomal recessive spastic paraplegia type 62 (ORPHA:401785, frequent); hereditary spastic paraplegia 62 (OMIM:615681, 3/3)
- ERLIN2: Juvenile primary lateral sclerosis (ORPHA:247604, very frequent); Autosomal spastic paraplegia type 18 (ORPHA:209951, very frequent); spastic paraplegia 18b, autosomal recessive (OMIM:611225)
- ESAM: neurodevelopmental disorder with intracranial hemorrhage, seizures, and spasticity (OMIM:620371, 1/1)
- EXOC8: neurodevelopmental disorder with microcephaly, seizures, and brain atrophy (OMIM:619076, 3/3)
- EXOSC3: Pontocerebellar hypoplasia type 1 (ORPHA:2254, occasional); pontocerebellar hypoplasia type 1B (OMIM:614678)
- EXOSC5: cerebellar ataxia, brain abnormalities, and cardiac conduction defects (OMIM:619576, 3/3)
- EXOSC8: pontocerebellar hypoplasia, type 1C (OMIM:616081, 1/11); Pontocerebellar hypoplasia type 1 (ORPHA:2254, occasional)
- EXOSC9: pontocerebellar hypoplasia, type 1D (OMIM:618065); Pontocerebellar hypoplasia type 1 (ORPHA:2254, occasional)
- EXTL3: Skeletal dysplasia-T-cell immunodeficiency-developmental delay syndrome (ORPHA:508533, occasional); immunoskeletal dysplasia with neurodevelopmental abnormalities (OMIM:617425, 1/1)
- FA2H (fatty acid 2-hydroxylase): Autosomal recessive spastic paraplegia type 35 (ORPHA:171629, very frequent); hereditary spastic paraplegia 35 (OMIM:612319)
- FAAP100: Fanconi anemia (ORPHA:84, occasional)
- FAM177A1: neurodevelopmental disorder with white matter abnormalities and gait disturbance (OMIM:621152, 3/5)
- FANCA: Fanconi anemia (ORPHA:84, occasional)
- FANCB: Fanconi anemia (ORPHA:84, occasional)
- FANCC: Fanconi anemia (ORPHA:84, occasional)
- FANCD2: Fanconi anemia (ORPHA:84, occasional)
- FANCE: Fanconi anemia (ORPHA:84, occasional)
- FANCF: Fanconi anemia (ORPHA:84, occasional)
- FANCG: Fanconi anemia (ORPHA:84, occasional)
- FANCI: Fanconi anemia (ORPHA:84, occasional)
- FANCL (FA complementation group L): Fanconi anemia (ORPHA:84, occasional)
- FANCM (FA complementation group M): Fanconi anemia (ORPHA:84, occasional)
- FAS (Fas cell surface death receptor): Behçet disease (ORPHA:117, occasional)
- FBXL4: mitochondrial DNA depletion syndrome 13 (OMIM:615471, 1/1)
- FBXO22: Tayoun-Maawali syndrome (OMIM:621184, 1/15)
- FBXO7: parkinsonian-pyramidal syndrome (OMIM:260300, 10/10); Parkinsonian-pyramidal syndrome (ORPHA:171695, frequent)
- FDX2 (ferredoxin 2): mitochondrial myopathy, episodic, with optic atrophy and reversible leukoencephalopathy (OMIM:251900, very rare)
- FEM1B: neurodevelopmental disorder with behavioral, ear, and skeletal abnormalities (OMIM:621263, 1/1)
- FIG4: Amyotrophic lateral sclerosis (ORPHA:803, frequent)
- FKBP6: Williams syndrome (ORPHA:904, very frequent)
- FKRP: Congenital muscular dystrophy with cerebellar involvement (ORPHA:370959, occasional)
- FRMPD4: intellectual developmental disorder, X-linked 104 (OMIM:300983, 3/4)
- FTH1: neurodegeneration with brain iron accumulation 9 (OMIM:620669, 2/5)
- FTL (ferritin light chain): neuroferritinopathy (OMIM:606159)
- FUS: Amyotrophic lateral sclerosis (ORPHA:803, frequent)
- FZR1: developmental and epileptic encephalopathy 109 (OMIM:620145, 1/1)
- GAD1: developmental and epileptic encephalopathy 89 (OMIM:619124, 1/11)
- GALC (galactosylceramidase): Infantile Krabbe disease (ORPHA:206436, occasional)
- GAMT: guanidinoacetate methyltransferase deficiency (OMIM:612736)
- GAN: giant axonal neuropathy 1 (OMIM:256850)
- GARS1 (glycyl-tRNA synthetase 1): neuronopathy, distal hereditary motor, type 5A (OMIM:600794, occasional); Distal hereditary motor neuropathy type 5 (ORPHA:139536, occasional)
- GBA1: Gaucher disease-ophthalmoplegia-cardiovascular calcification syndrome (ORPHA:2072, occasional); Gaucher disease type II (OMIM:230900)
- GBA2: Autosomal recessive spastic paraplegia type 46 (ORPHA:320391, occasional); hereditary spastic paraplegia 46 (OMIM:614409, 5/5)
- GCH1: dystonia 5 (OMIM:128230, 4/4)
- GCLC: Glutamate-cysteine ligase deficiency (ORPHA:33574, occasional)
- GCSH: multiple mitochondrial dysfunctions syndrome 7 (OMIM:620423, 1/1)
- GDAP2: spinocerebellar ataxia, autosomal recessive 27 (OMIM:618369, 2/2)
- GFAP: Alexander disease type II (ORPHA:363722, frequent); Alexander disease type I (ORPHA:363717, occasional)
- GFM1: hepatoencephalopathy due to combined oxidative phosphorylation defect type 1 (OMIM:609060)
- GFM2: Combined oxidative phosphorylation defect type 39 (ORPHA:565624, occasional)
- GGT1: Gamma-glutamyl transpeptidase deficiency (ORPHA:33573, occasional); gamma-glutamyl transpeptidase deficiency (OMIM:231950, 2/2)

Identifier: HP:0001347
Synonyms: Increased deep tendon reflexes; Increased reflexes
Parent terms: is a Abnormal reflex
Child terms with annotated genes: Brisk reflexes (135); Clonus (152); Lower limb hyperreflexia (96); Hyperactive deep tendon reflexes (29); Generalized hyperreflexia (17); Proximal hyperreflexia (22); Upper limb hyperreflexia (29); Jaw hyperreflexia (38)
